# positive regulation of cardiac neural crest cell migration involved in outflow tract morphogenesis

Organism: Homo sapiens
Source: Gene Ontology annotations
Aspect: biological process
Evidence codes: IEA electronic annotation; ISS sequence or structural similarity

Any process that activates or increases the frequency, rate or extent of cardiac neural crest cell migration involved in outflow tract morphogenesis.

Genes annotated directly (3):
- BMP4 (bone morphogenetic protein 4): involved in, IEA
- BMP7 (bone morphogenetic protein 7): involved in, IEA
- SEMA3C (semaphorin 3C): involved in, ISS; IEA

Identifier: GO:1905312
Synonyms: up regulation of cardiac neural crest cell migration involved in outflow tract morphogenesis; up-regulation of cardiac neural crest cell migration involved in outflow tract morphogenesis; upregulation of cardiac neural crest cell migration involved in outflow tract morphogenesis
Parent terms: is a positive regulation of cell migration; is a regulation of cardiac neural crest cell migration involved in outflow tract morphogenesis
Regulates: positively regulates cardiac neural crest cell migration involved in outflow tract morphogenesis
